Organism: Rattus norvegicus
Source: Gene Ontology annotations
Aspect: biological process
Evidence codes: IBA biological aspect of ancestor; ISO sequence orthology; ISS sequence or structural similarity

Genes annotated directly (1):
- Bdh2 (3-hydroxybutyrate dehydrogenase 2): involved in, ISS; IBA; ISO

GO term: siderophore biosynthetic process
The chemical reactions and pathways resulting in the formation of siderophores, low molecular weight Fe(III)-chelating substances made by aerobic or facultatively anaerobic bacteria, especially when growing under iron deficient conditions. The complexes of Fe(3+)-siderophores have very high stability constants and are taken up by specific transport systems by microorganisms; the subsequent release of iron requires enzymatic action.
Identifier: GO:0019290
Synonyms: siderophore anabolism; siderophore biosynthesis; siderophore formation; siderophore synthesis
Parent terms: is a siderophore metabolic process; is a nonribosomal peptide biosynthetic process; is a secondary metabolite biosynthetic process
